microRNA set: PDK2
Species: Homo sapiens
Database: miEAA, miRTarBase mature

microRNAs (1):
- hsa-miR-25-3p
